Structure: MSappppa
Species: Caenorhabditis elegans
Database: Alliance of Genome Resources curated wild-type expression
Description: Embryonic cell of pedigree MSappppa.
Identifier: WBbt:0006362
Parent terms: is a body wall muscle cell from MS lineage; is a embryonic cell

Genes expressed here (3):
- hlh-1 (Myoblast determination protein 1 homolog): (Nematoda Life Stage, immunohistochemistry) PMID:2175254
- egl-18 (Putative transcription factor egl-18): (Nematoda Life Stage, in situ reporter) PMID:11532911
- elt-6 (Transcription factor elt-6): (Nematoda Life Stage, in situ reporter) PMID:11532911
